Organism: Danio rerio
Source: Alliance of Genome Resources disease annotations
Evidence codes: IEA electronic annotation

Associated genes (1):
- hells (helicase, lymphoid specific): implicated via orthology, IEA based on HELLS (Hsa)

Disease: immunodeficiency-centromeric instability-facial anomalies syndrome 4
An immunodeficiency-centromeric instability-facial anomalies syndrome characterized by autosomal recessive inheritance, recurrent infections in childhood and variable dysmorphic facial features that has material basis in homozygous or compound heterozygous mutation in the HELLS gene on chromosome 10q23.
Identifier: DOID:0090011
Synonyms: HELLS-RELATED CONDITION; ICF4; ICF syndrome 4
Parent terms: is a immunodeficiency-centromeric instability-facial anomalies syndrome
